Transcription factor: CTCFL (CCCTC-binding factor like) (part 1 of 7)
Species: Homo sapiens
Database: UniBind robust binding sites
Method: ChIP-seq peaks with a well-placed motif match, within 1000 bases of a transcription start site; from most of the collection's experiments

Genes with a site, most supported first (18586):
LINC01409, ENSG00000291215, FAM41C, ENSG00000272438, LINC02593, SAMD11, AL645608.7, ISG15, AGRN, LOC100288175, ENSG00000217801, AL645608.8, SDF4, B3GALT6, UBE2J2, ACAP3, PUSL1, DVL1, AURKAIP1, MRPL20, FNDC10, ENSG00000286989, MIB2, AL691432.2, GNB1,
TMEM52, FAAP20, AL590822.1, LOC124903824, MORN1, RER1, PEX10, ARHGEF16, TPRG1L, WRAP73, LRRC47, CEP104, DFFB, C1orf174, LINC01134, KCNAB2, NPHP4, ENSG00000226944, RNF207, ICMT, ICMT-DT, ACOT7, AL031848.2, ESPN, PLEKHG5,
NOL9, TAS1R1, KLHL21, PHF13, DNAJC11, CAMTA1, ENSG00000270330, ERRFI1, ENSG00000238290, SLC45A1, RERE, ENO1, ENO1-AS1, GPR157, MIR34AHG, LNCTAM34A, H6PD, TMEM201, PIK3CD, UBE4B, KIF1B, CENPS, CENPS-CORT, AL139424.1, SRM,
DISP3, FBXO6, MAD2L2, AGTRAP, C1orf167, NPPB, TNFRSF1B, MIR7846, VPS13D, AC254633.1, PRDM2, KAZN, TMEM51, TMEM51-AS1, CASP9, PLEKHM2, TMEM82, ENSG00000224321, ZBTB17, FAM131C, ENSG00000227959, FBXO42, NECAP2, NBPF1, CROCCP2,
ENSG00000186301, RCC2-AS1, RCC2, ENSG00000290096, ACTL8, ENSG00000280222, ALDH4A1, UBR4, EMC1-AS1, SLC66A1, AKR7A2, ENSG00000158747, HTR6, TMCO4, OTUD3, PINK1, MIR6084, HP1BP3, ALPL, RAP1GAP, HSPG2, CDC42, ENSG00000285752, WNT4, ENSG00000285873,
ZBTB40, C1QC, KDM1A, TEX46, ENSG00000289014, HTR1D, HNRNPR, ZNF436, ZNF436-AS1, ASAP3, E2F2, RPL11, ELOA-AS1, FUCA1, H3P1, PNRC2, SRSF10, MYOM3, GRHL3, STPG1, CLIC4, RUNX3, RSRP1, RHCE, MACO1,
MAN1C1, STMN1, MIR3917, PAFAH2, PDIK1L, ZNF593, C1orf232, CEP85, HMGN2, RPS6KA1, ENSG00000289452, ARID1A, PIGV, ZDHHC18, SFN, GPN2, KDF1, TRNP1, SLC9A1, MAP3K6, GPR3, AL445490.1, FAM76A, AL020997.5, XKR8,
AL512288.1, PHACTR4, SNHG12, SNORA16A, TAF12, GMEB1, YTHDF2, ENSG00000289291, TMEM200B, SRSF4, MECR, PTPRU, MATN1-AS1, MATN1, PUM1, ADGRB2, SPOCD1, PTP4A2, LOC128031832, KHDRBS1, TMEM39B, AL445248.1, MARCKSL1, AL109945.1, ZBTB8A,
RBBP4, TSLIG1, NHSL3, FNDC5, HPCA, TMEM54, PHC2, SMIM12, DLGAP3, TMEM35B, ENSG00000284773, NCDN, KIAA0319L, AGO1, AGO3, ADPRS, TRAPPC3, AL596257.1, ZC3H12A, LITATS1, MEAF6, RSPO1, CDCA8, MTF1, ENSG00000230955,
SF3A3, FHL3, POU3F1, MIR3659HG, RRAGC, RRAGC-DT, MYCBP, MACF1, PABPC4, HEYL, BMP8B, LOC101929536, MYCL, PPT1, RLF, SMAP2, ZFP69, RIMS3, NFYC, ENSG00000272145, ENSG00000204060, ENSG00000287587, FOXJ3, YBX1, ENSG00000285728,
P3H1, ZNF691, ZNF691-DT, ENSG00000288955, ELOVL1, ENSG00000288772, KDM4A, ENSG00000284989, ARTN, IPO13, ENSG00000288573, CCDC24, SLC6A9, LOC107984948, RNU5D-1, PLK3, ZSWIM5, LINC01144, TOE1, MUTYH, TESK2, ENSG00000288208, PRDX1, GPBP1L1, PIK3R3,
LRRC41, UQCRH, NSUN4, ENSG00000291138, MKNK1, ATPAF1, LINC00853, ENSG00000225506, CMPK1, FOXD2, TRABD2B, RPL21P25, CDKN2C, ENSG00000290102, TTC39A, EPS15, EPS15-AS1, RAB3B, BTF3L4, ZFYVE9, ORC1, PRPF38A, TUT4, ZYG11B, ZYG11A,
CPT2, NDC1, IFT25, LRRC42, SSBP3, CIMAP2, DHCR24, ENSG00000233203, AC096536.2, USP24, PRKAA2, OMA1, AL035411.3, KANK4, USP1, DOCK7, DOCK7-DT, LINC00466, RAVER2, JAK1, ENSG00000288804, AK4, DNAJC6, ENSG00000290094, PDE4B,
MIER1, GADD45A, DEPDC1, DEPDC1-AS1, ZRANB2, ZRANB2-DT, FUBP1, ENSG00000233008, ENSG00000289881, SYDE2, C1orf52, AC092807.3, CCN1, SH3GLB1, CLCA4-AS1, LINC01140, PKN2, PKN2-AS1, LRRC8C, LRRC8C-DT, ENSG00000271949, LINC02609, ENSG00000225446, HFM1, CDC7,
TGFBR3, GFI1, H3P3, RPL5, DIPK1A, ENSG00000289544, TMED5, CCDC18, BCAR3, MIR760, AL049796.1, GCLM, TLCD4, RWDD3, RWDD3-DT, AC104453.1, CDC14A, S1PR1, EEIG2, STXBP3, GPSM2, AL356488.2, SCARNA2, CFAP276, PSRC1,
SORT1, ATXN7L2, CYB561D1, GSTM4, AHCYL1, KCNC4, KCNC4-DT, RBM15, RBM15-AS1, LAMTOR5-AS1, KCNA2, LRIF1, AL360270.3, AL390195.1, LOC101928718, DDX20, WNT2B, MOV10, RHOC, PPM1J, ENSG00000261595, TAFA3, SLC16A1, ENSG00000226419, LRIG2,
LRIG2-DT, MAGI3, DCLRE1B, AP4B1, HIPK1, HIPK1-AS1, CD58, MIR320B1, TTF2, CD101-AS1, TRIM45, TENT5C, TENT5C-DT, WARS2, WARS2-AS1, AL359915.1, LINC01780, ENSG00000215864, ADAM30, AC244453.2, POLR3C, RNF115, NUDT17, ITGA10, LIX1L-AS1,
RBM8A, ENSG00000280778, ENSG00000289565, PRKAB2, ENSG00000180867, AC242426.2, CHD1L, NBPF11, BOLA1, H2AC21, OTUD7B, PLEKHO1, ANP32E, ENSG00000289041, RPRD2, ADAMTSL4, ENSG00000289457, MCL1, LOC107985203, PRUNE1, CDC42SE1, GABPB2, VPS72, ZNF687, ZNF687-AS1,
MRPL9, OAZ3, TDRKH, TDRKH-AS1, RORC, ENSG00000240667, FLG-AS1, LCE3A, ENSG00000238279, S100A1, S100A13, SNAPIN, GATAD2B, LOC101928059, DENND4B, ENSG00000289935, JTB, JTB-DT, TPM3, HAX1, ATP8B2, IL6R, IL6R-AS1, UBE2Q1, ADAR,
PMVK, AL451085.1, PYGO2, ENSG00000271380, ENSG00000289103, ZBTB7B, ADAM15, TRIM46, KRTCAP2, MUC1, THBS3-AS1, MIR92B, THBS3, RUSC1, RUSC1-AS1, DAP3, YY1AP1, ENSG00000203761, ARHGEF2, ARHGEF2-AS2, UBQLN4, LAMTOR2, LMNA, MEX3A, SLC25A44,
MIR9-1, NES, AL590666.4, CRABP2, NTRK1, LRRC71, ETV3, TAGLN2, IGSF9, F11R, DEDD, PPOX, ENSG00000290115, MIR5187, AL592295.4, AL592295.5, AL831711.1, DUSP12, NOS1AP, UAP1, ENSG00000259788, RGS4, ALDH9A1, ENSG00000215838, TMCO1,
UCK2, LOC112268276, AL596087.3, FAM78B, POGK, MAEL, ILDR2, POU2F1, ENSG00000272205, CD247, CREG1, MPC2, DCAF6, GPR161, TIPRL, SCYL3, KIFAP3, ENSG00000231424, VAMP4, PIGC, SUCO, PRDX6, PRDX6-AS1, KLHL20, RABGAP1L,
RABGAP1L-DT, CACYBP, LOC105371622, KIAA0040, CRYZL2P, C1orf220, RALGPS2, ENSG00000273062, FAM20B, SOAT1, AXDND1, ENSG00000227141, QSOX1, XPR1, IER5, ENSG00000289589, CACNA1E, AL355482.1, DHX9, ENSG00000287808, LAMC1, LAMC2, RGL1, ARPC5, COLGALT2,
NIBAN1, RNF2, IVNS1ABP, ENSG00000273004, HMCN1, TPR, ODR4, RGS2, GLRX2, CDC73, LOC105371672, LHX9, NEK7, INAVA, TMEM9, CSRP1, CSRP1-AS1, IPO9, IPO9-AS1, RNPEP, PTPN7, LGR6, KLHL12, ADIPOR1, PPFIA4,
LINC01353, SNRPE, PPP1R15B, ENSG00000288934, PIK3C2B, NFASC, AC096675.1, RBBP5, DSTYK, TMCC2, NUAK2, ELK4, NUCKS1, DYRK3, DYRK3-AS1, ENSG00000226945, YOD1, PFKFB2, CD55, CR2, CD46, ENSG00000203709, UTP25, RNU5A-8P, KCNH1,
ENSG00000234233, RCOR3, SLC30A1, LPGAT1, LPGAT1-AS1, DTL, INTS7, PACC1, NENF, LOC105372906, ATF3, ENSG00000237980, BATF3, RPS6KC1, SMYD2, CENPF, GPATCH2, SPATA17, SLC30A10, EPRS1, IARS2, C1orf115, HLX, HLX-AS1, ENSG00000289142,
DUSP10, TLR5, SUSD4, TP53BP2, ENSG00000288999, DEGS1, WDR26, ENAH, ENSG00000289602, SRP9, EPHX1, AL591895.1, TMEM63A, H3-3A, MIXL1, LIN9, ENSG00000275406, PARP1, LOC124904530, PSEN2, ENSG00000288674, CTSBP1, CDC42BPA, JMJD4, SNAP47,
PRSS38, ARF1, IBA57, OBSCN-AS1, TRIM11, AL139288.1, H2BC27P, RNF187, ENSG00000279306, RAB4A, RAB4A-AS1, CCSAP, ABCB10, URB2, TAF5L, COG2, TTC13, ARV1, GNPAT, FSAF1, EGLN1, NTPCR, MAP3K21, SLC35F3, COA6,
COA6-AS1, TARBP1, ENSG00000289057, AL160408.2, AL732292.2, TOMM20, SNORA14B, RBM34, ENSG00000289114, ARID4B, GGPS1, TBCE, LOC124904559, ENSG00000229291, ERO1B, LGALS8, LGALS8-AS1, ACTN2, ENSG00000289628, LOC105373220, OPN3, CHML, AL133390.1, MAP1LC3C, ZBTB18,
ENSG00000289055, ADSS2, DESI2, HNRNPU, BX323046.1, DRC8, ENSG00000272195, SMYD3, TFB2M, CNST, ZNF670-ZNF695, ZNF670, ZNF496, ZNF496-DT, ENSG00000289728, AL390860.1, LOC102724446, TRIM58, ENSG00000226191, ENSG00000289367, SH3BP5L, MIR3124, ZNF692, ZNF692-DT, PGBD2,
ZMYND11, LARP4B, GTPBP4, AL359878.1, WDR37, IDI1, PFKP, AKR1E2, GDI2, AL596094.1, ANKRD16, RBM17, PFKFB3, PFKFB3-AS1, PRKCQ, PRKCQ-AS1, LOC105376387, SFMBT2, GATA3-AS1, ECHDC3, PROSER2, DHTKD1, SEC61A2, CAMK1D, CCDC3,
OPTN, ENSG00000289266, MCM10, SEPHS1, ENSG00000289585, BEND7, ENSG00000227175, PRPF18, CDNF, HSPA14, MSANTD7, NMT2, FAM171A1, VIM, ST8SIA6, HACD1, MIR1915, MIR1915HG, SKIDA1, MLLT10, BMI1, AL158211.3, PIP4K2A, MSRB2, ENSG00000286924,
OTUD1, AL512603.2, ARHGAP21, PRTFDC1, AL512598.1, ENSG00000285859, LINC01516, MYO3A, ABI1, ANKRD26, MASTL, YME1L1, ACBD5, AL160291.1, LRRC37A6P, MPP7, ENSG00000282996, BAMBI, SVIL, ZNF438, EPC1, ENSG00000233825, CCDC7, ENSG00000286409, ITGB1,
ITGB1-DT, NRP1, CREM, AL392046.1, CCNY, ENSG00000271335, MIR4683, ENSG00000287528, FZD8, ZNF25, ZNF25-DT, ZNF33A, CSGALNACT2, CSGALNACT2-DT, RASGEF1A, HNRNPF, ENSG00000230555, ZNF239, AL137026.3, ZNF22-AS1, ZNF22, MARCHF8, ZFAND4, NCOA4, ZNF488,
MAPK8, ARHGAP22, VSTM4, ERCC6, FAM21EP, SGMS1, ENSG00000226200, ASAH2B, AL589794.2, UBE2D1, TFAM, SLC16A9, CCDC6, AC067751.1, NRBF2, JMJD1C, JMJD1C-AS1, MRPL35P2, LOC124902439, SIRT1, ATOH7, HNRNPH3, PBLD, RUFY2, SLC25A16,
DDX21, VPS26A, HK1, TACR2, FAM241B, COL13A1, AIFM2, NPFFR1, LRRC20, ADAMTS14, SGPL1, ENSG00000289738, SLC29A3, CDH23, VSIR, PSAP, ENSG00000289592, DDIT4, DNAJB12, MCU, P4HA1, ECD, FAM149B1, MRPS16, ENSG00000227540,
ANXA7, POFUT4, ENSG00000279689, CHCHD1, ENSG00000288823, ZSWIM8, NDST2, ENSG00000272916, ADK, AP3M1, KAT6B, DUSP13B, SAMD8, VDAC2, COMTD1, POLR3A, ZMIZ1-AS1, ZMIZ1, ZCCHC24, LINC00857, DYDC2, DYDC1, ENSG00000226659, CDHR1, CCSER2,
GRID1, AL844892.2, RPL7AP8, BMPR1A, AC067750.1, SHLD2, GLUD1, AL157893.2, ATAD1, CFL1P1, ENSG00000280560, HTR7, RPP30, PCGF5, HECTD2, CPEB3, MARCHF5, IDE, KIF11, HHEX, EXOC6, ENSG00000285846, AL358613.2, CYP26A1, NOC3L,
PAWRP1, TCTN3, CCNJ, TLL2, PIK3AP1, RRP12, AL355490.2, PGAM1, MMS19, UBTD1, ANKRD2, MARVELD1, SFRP5, R3HCC1L, LOXL4, HPS1, HPS1-AS1, ENSG00000289758, SLC25A28, ENSG00000260475, ENTPD7, AL133353.1, DNMBP, BLOC1S2, HIF1AN,
SEMA4G, LZTS2, KAZALD1-DT, KAZALD1, ENSG00000288844, FGF8, OGA, KCNIP2-AS1, KCNIP2, PPRC1, PITX3, NFKB2, C10orf95-AS1, C10orf95, TRIM8, ENSG00000272933, STN1, SFR1, ITPRIP, CFAP58, CFAP58-DT, ADD3, ADD3-AS1, MXI1, DUSP5,
PDCD4, ENSG00000203497, SHOC2, BBIP1, ZDHHC6, VTI1A, TCF7L2, CASP7, NHLRC2, DCLRE1A, FHIP2A, HSPA12A, MIR3663, MIR3663HG, PDZD8, RAB11FIP2, CASC2, DENND10, PRDX3, GRK5, RGS10, MCMBP, ATE1, ENSG00000226864, FAM24B,
C10orf88B, PSTK, HMX3, HMX2, LINC02641, OAT, LHPP, FAM53B, EEF1AKMT2, ENSG00000258539, AL731577.2, ENSG00000289280, CTBP2, AL157888.1, MKI67, FP565171.1, PPP2R2D, PWWP2B, INPP5A, MIR202HG, MIR202, AL592071.1, TUBGCP2, ZNF511, ZNF511-PRAP1,
FUOM, MTG1, CYP2E1, RIC8A, MIR6743, SIRT3, PSMD13, PKP3, SIGIRR, PTDSS2, DEAF1, TMEM80, EPS8L2, TALDO1, SLC25A22, PANO1, RPLP2, PNPLA2, POLR2L, TSPAN4, CHID1, AP2A2, TOLLIP, TOLLIP-DT, BRSK2,
ASCL2, CD81, TSSC4, KCNQ1OT1, MRGPRG-AS1, NUP98, PGAP2, RHOG, STIM1, STIM1-AS1, RRM1, OR51D1, TRIM5, FHIP1B, CNGA4, RRP8, ILK, AC091564.2, TAF10, MRPL17, PPFIBP2, SYT9-AS1, RIC3, RIC3-DT, LMO1,
NRIP3, NRIP3-DT, DENND5A, IPO7, ZNF143, ZNF143-AS1, ENSG00000289518, SBF2-AS1, ADM, ENSG00000254554, RNF141, IRAG1-AS1, ENSG00000289976, USP47, PARVA, BMAL1, FAR1, RRAS2, PSMA1, PDE3B, CYP2R1, CALCB, CALCP, PLEKHA7, ENSG00000290957,
NCR3LG1, AC124798.2, KCNJ11, SERGEF, SAAL1, ENSG00000255254, ZDHHC13, PRMT3, ENSG00000171714, ANO3, ENSG00000254819, ENSG00000281880, ENSG00000285283, WT1, WT1-AS, ENSG00000273677, ENSG00000278822, QSER1, TCP11L1, FBXO3, LINC02722, LMO2, CAPRIN1, LOC101929918, PDHX,
APIP, FJX1, TRIM44, RAG1, TRAF6, ENSG00000280331, API5, HSD17B12, C11orf96, AC087521.1, ACCS, EXT2, ALX4, TP53I11, PRDM11, ENSG00000255267, SLC35C1, LARGE2, AC116021.1, CREB3L1, DGKZ, CHRM4, AMBRA1, ATG13, HARBI1,
ARFGAP2, PACSIN3, NR1H3, ACP2, MADD, SLC39A13, SLC39A13-AS1, CELF1, MTCH2, RTN4RL2, AP002893.1, UBE2L6, ZDHHC5, ZFP91, ENSG00000255073, FAM111A, FAM111A-DT, LOC100422399, DTX4, LINC02739, ENSG00000255139, OSBP, PATL1, AP000640.1, VPS37C,
TKFC, DDB1, TMEM216, CPSF7, SDHAF2, ENSG00000256591, LRRC10B, MIR4488, SYT7, DAGLA, MYRF, FADS1, FADS2, FADS3, BEST1, FTH1, ENSG00000279491, AP003064.1, AP001363.2, AHNAK, ROM1, EML3, B3GAT3, HNRNPUL2, HNRNPUL2-BSCL2,
TMEM179B, AP001160.3, TMEM223, MIR6514, SLC3A2, CHRM1-AS1, ATL3, RTN3, ZFTA, MARK2, RCOR2, NAA40, FLRT1, AP000721.2, MACROD1, STIP1, ENSG00000289486, TRPT1, NUDT22, VEGFB, AP001453.1, PLCB3, CATSPERZ, PRDX5, TRMT112,
MIR7155, LINC02724, AP005273.2, NRXN2, ENSG00000289058, RASGRP2, SF1, ENSG00000269038, MAP4K2, MEN1, EHD1, MIR194-2HG, BATF2, ARL2, ARL2-SNX15, SNX15, SAC3D1, TM7SF2, AP003068.1, ZNHIT2, AP003068.3, ENSG00000278952, CDC42EP2, LOC105369344, DPF2,
TIGD3, ENSG00000289231, NEAT1, ENSG00000278144, ENSG00000290057, FAUP4, MALAT1, LTBP3, FAM89B, ENSG00000290026, PCNX3, KAT5, AP5B1, CFL1, MUS81, FIBP, CCDC85B, C11orf68, DRAP1, GAL3ST3, SF3B2, KLC2, LOC124902694, ENSG00000254855, RAB1B,
ENSG00000254762, YIF1A, AP001107.3, ENSG00000289560, SLC29A2, BRD9P1, AP001107.5, MRPL11, PELI3, DPP3, ZDHHC24, ACTN3, CCS, CCDC87, RBM4B, SPTBN2, TOP6BL, LRFN4, SYT12, KDM2A, GRK2, ANKRD13D, PPP1CA, CORO1B, PITPNM1,
GSTP1, NDUFV1, NDUFV1-DT, ENSG00000231793, NUDT8, TBX10, ACY3, LRP5, PPP6R3, CPT1A, ENSG00000255606, CCND1, FGF19, AP007216.1, FADD, PPFIA1, ENSG00000289074, SHANK2, CLPB, PDE2A, PDE2A-AS1, ARAP1, STARD10, ENSG00000285693, ATG16L2,
FCHSD2, P2RY6, ARHGEF17, RELT, FAM168A, RAB6A, AP002770.1, C2CD3, PPME1, P4HA3, P4HA3-AS1, AP001972.4, ENSG00000255136, ARRB1, RPS3, SNORD15A, GDPD5, DGAT2, DGAT2-DT, AP003031.1, UVRAG, ENSG00000255507, THAP12, GVQW3, LRRC32,
TSKU, TSKU-AS1, AP003119.3, CAPN5, AQP11, CLNS1A, KCTD14, GAB2, TENM4, FAM181B, CCDC90B, ENSG00000255234, CREBZF, CCDC83, ENSG00000279742, SMCO4, C11orf97, SRSF8, MIR1260B, MAML2, CNTN5, PGR, ENSG00000282728, CEP126, BIRC2,
ENSG00000288833, TMEM123, TMEM123-DT, AASDHPPT, KBTBD3, GUCY1A2, CUL5, AP003307.1, ACAT1, AP002433.1, NPAT, ATM, POGLUT3, DDX10, ENSG00000287245, ZC3H12C, RDX, FDX1, BTG4, MIR34C, MIR34B, CFAP68, FDXACB1, ENSG00000258529, TIMM8B,
SDHD, ENSG00000255292, PTS, LINC02762, ZW10, USP28, REXO2, CADM1, APOA5, ENSG00000235910, PCSK7, RNF214, IL10RA, KMT2A, TMEM25, TTC36-AS1, IFT46, PHLDB1, ENSG00000255239, DDX6, AP004609.3, CENATAC, ENSG00000255121, RPS25, TRAPPC4,
ENSG00000283704, SLC37A4, HYOU1, H2AX, DPAGT1, NLRX1, CBL, LOC124900316, C1QTNF5, USP2-AS1, USP2, ENSG00000289553, NECTIN1, ENSG00000254854, LOC107984399, OAF, GRIK4, SORL1, SORL1-AS1, MIR100HG, LOC124900305, GRAMD1B, SCN3B, ZNF202, ENSG00000290080,
ENSG00000255045, ESAM-AS1, ESAM, ROBO3, PKNOX2, PKNOX2-DT, EI24, CHEK1, ENSG00000288907, ST3GAL4, GSEC, KIRREL3-AS3, APLP2, SNX19, VPS26B, NCAPD3, GLB1L2, LINC02684, RAD52, ERC1, AC004803.1, FBXL14, DCP1B, AC005342.1, FKBP4,
ENSG00000256030, ITFG2-AS1, ENSG00000258325, AC125807.2, AC005865.2, ENSG00000291189, PRMT8, THCAT155, CRACR2A, ENSG00000283138, DYRK4, SCNN1A, ENSG00000269968, CHD4, ENSG00000285238, MLF2, PTMS, P3H3, ENSG00000111671, RPL13P5, C12orf57, RNU7-1, U47924.2, U47924.1, EMG1,
PHB2, ENSG00000290146, LPCAT3, C1R, C1RL, C1RL-AS1, PEX5, AC018653.1, SLC2A14, FOXJ2, PHC1, M6PR, ENSG00000255734, STYK1, ENSG00000255790, ETV6, LRP6, BORCS5, LOH12CR2, DUSP16, CDKN1B, DDX47, GPRC5A, HTR7P1, AC022276.1,
RERG, PLEKHA5, CMAS, C2CD5, ENSG00000250166, BCAT1, ENSG00000255921, KRAS, RASSF8, RASSF8-AS1, ITPR2, TM7SF3, MRPS35, ENSG00000256377, KLHL42, MANSC4, AC009511.2, PTHLH, CCDC91, AC022364.1, FAR2, FAR2-AS1, IPO8, AC012673.1, DENND5B,
DENND5B-AS1, ETFBKMT, RESF1, ENSG00000255760, BICD1, BICD1-AS1, FGD4, DNM1L, KIF21A, REDIC1, AC090630.1, YAF2, PPHLN1, PRICKLE1, PUS7L, IRAK4, TMEM117, PLEKHA8P1, ANO6, ENSG00000273015, SCAF11, ENSG00000289046, SLC38A4-AS1, RPAP3, ENSG00000257433,
RAPGEF3, SLC48A1, HDAC7, VDR, AC121338.2, TMEM106C, ENSG00000279840, SENP1, PFKM, ASB8, CCDC184, ZNF641, AC090115.1, KANSL2, CCNT1, CACNB3, DRC2, RPL32P27, ARF3, ENSG00000272822, WNT1, DDN, PRKAG1, KMT2D, DHH-AS1,
ENSG00000258017, C1QL4, DNAJC22, PRPF40B, FMNL3, FAIM2, AQP6, SMARCD1, COX14, AC074032.1, CERS5, LIMA1, DIP2B, ATF1, SLC11A2, LETMD1, CSRNP2, POU6F1, SMAGP, SLC4A8, SLC4A8-AS1, SCN8A, AC068987.2, TMDD1, ACVRL1,
ENSG00000257830, AC121757.1, ENSG00000241146, TNS2, TNS2-AS1, IGFBP6, ENSG00000257808, CSAD, ZNF740, SLC61A1, ESPL1, AAAS, PCBP2, MAP3K12, TARBP2, AC023509.3, ATP5MC2, HOXC10, ENSG00000251151, ENSG00000273049, SMUG1, COPZ1, MIR148B, ZNF385A, AC079313.2,
TMT1B, GDF11, PYM1, DGKA, RPS26, AC034102.3, ERBB3, PA2G4, ZC3H10, MYL6, MYL6B-AS1, SMARCC2, AC073896.4, NABP2, ANKRD52, COQ10A, SPRYD4, BAZ2A, PTGES3, AC026120.3, ZBTB39, NXPH4, R3HDM2, R3HDM2-DT, LOC124902947,
KIF5A, B4GALNT1, MARCHF9, TSFM, CTDSP2, USP15, MIR6125, MIRLET7I, LINC01465, MIRLET7IHG, AC048341.2, PPM1H, Y_RNA, RXYLT1, XPOT, TBK1, AC135279.4, TBC1D30, GNS, ENSG00000288591, WIF1, LEMD3, LOC124902953, TMBIM4, ENSG00000228144,
CAND1, LINC02420, DYRK2, RAP1B, ENSG00000289173, MDM2, CPM, CPSF6, ENSG00000257818, CCT2, RAB3IP, RAB3IP-DT, CNOT2, PRANCR, ZFC3H1, THAP2, FAABTP, ATXN7L3B, AC025257.1, GLIPR1L1, AC121761.2, GLIPR1L2, PHLDA1, BBS10, PPP1R12A,
PPP1R12A-AS1, METTL25, CCDC59, AC091214.1, ENSG00000139323, GALNT4, ENSG00000270344, POC1B-GALNT4, ATP2B1, ATP2B1-AS1, MRPL42, SOCS2, SOCS2-AS1, NR2C1, VEZT, FGD6, USP44, CDK17, CFAP54, AC007656.2, TMPO, TMPO-AS1, GNPTAB, DRAM1, NT5DC3,
ENSG00000257327, UQCC6, TDG, ENSG00000288744, TXNRD1, CHST11, APPL2, AC078874.1, POLR3B, RIC8B, ENSG00000257545, MTERF2, CRY1, AC078929.1, ENSG00000257129, WSCD2, CORO1C, ALKBH2, MYO1H, FAM222A, GLTP, AC007834.1, TCHP, GIT2, IFT81,
ARPC3, GPN3, FAM216A, PPTC7, CCDC63, VHRT, PHETA1, LINC02356, SH2B3, ATXN2, ATXN2-AS, ERP29, TMEM116, PTPN11, RASAL1, RBM19, TBX5, TBX3, MED13L, RNFT2, ENSG00000290033, HRK, FBXW8, FBXO21, SUDS3,
LOC124903031, PRKAB1-AS1, PRKAB1, CIT, BICDL1, RAB35, RAB35-AS1, RPLP0, PXN-AS1, PXN, SIRT4, DYNLL1, SRSF9, NRAV, CABP1, CABP1-DT, UNC119B, SPPL3, ENSG00000286493, ENSG00000279001, P2RX4, CAMKK2, ANAPC5, RNF34, MIR7107,
KDM2B, ENSG00000256742, ORAI1, ENSG00000286586, RHOF, PSMD9, ENSG00000256950, AC069503.4, LINC02985, CLIP1, ZCCHC8, AC127002.2, DENR, AC027290.1, ABCB9, ARL6IP4, PITPNM2, SBNO1-AS1, RILPL1, DDX55, GTF2H3, EIF2B1, CCDC92, ZNF664, ENSG00000274874,
NCOR2, SCARB1, UBC, AACS, TMEM132B, LINC02372, LOC105370061, AC079949.1, AC079949.2, AC079949.5, SLC15A4, LINC02418, ENSG00000279905, AC117500.3, MMP17, EP400, NOC4L, DDX51, FBRSL1, PGAM5, ANKLE2, ZNF891, ZNF10, ENSG00000256825, ZNF268,
ENSG00000238132, ST6GALNAC4P1, IL17D, AL161772.1, ENSG00000279135, LATS2, MIPEPP3, LOC101928764, MICU2, LOC124903134, LINC00327, TNFRSF19, ENSG00000289332, MIPEP, PCOTH, CPAP, MTMR6, ATP8A2, RNF6, AL138966.2, USP12, ENSG00000230641, RASL11A, MTIF3, ENSG00000289827,
LNX2, ENSG00000186184, LINC00543, MTUS2, ENSG00000289302, B3GLCT, BRCA2, ZAR1L, N4BP2L2, PDS5B, RFC3, SOHLH2, SPART-AS1, SPART, SMAD9, ALG5, ENSG00000230710, RGCC, TPT1, ENSG00000170919, AL138963.4, SUCLA2, NUDT15, MED4, ITM2B,
FNDC3A, AL161421.1, MLNR, CAB39L, SETDB2, SPRYD7, RNASEH2B, ENSG00000233672, WDFY2, DHRS12, ENSG00000231856, TMEM272, ENSG00000285444, NEK5, LOC101929657, VPS36, CNMD, TDRD3, TBC1D4, UCHL3, ENSG00000261553, KCTD12, CLN5, ENSG00000283208, MYCBP2,
LOC127898562, MIR17HG, ENSG00000289878, ABCC4, ENSG00000234267, OXGR1, STK24, ENSG00000224418, DOCK9, ENSG00000260992, UBAC2, UBAC2-AS1, CLYBL, ZIC2, GGACT, TMTC4, ENSG00000289594, FGF14-IT1, FGF14-AS2, BIVM, EFNB2, NALF1, AL359436.1, CARS2, ANKRD10,
AL442128.2, ARHGEF7, AL353704.1, TEX29, TUBGCP3, AL139384.2, ATP11A, ENSG00000274922, PCID2, CUL4A, LAMP1, GAS6, GAS6-DT, CDC16, TTC5, AL356019.1, ENSG00000259060, NDRG2, AL161668.4, CHD8, TOX4, RAB2B, TRAV2, TRAV10, ENSG00000259003,
ENSG00000259054, DAD1, MRPL52, LRP10, AJUBA, ENSG00000258457, ENSG00000280129, CDH24, LOC105370705, ACIN1, C14orf119, ENSG00000270433, BCL2L2, SLC22A17, DHRS4, DHRS4-AS1, NRL, PCK2, PSME1, IRF9, TM9SF1, ENSG00000288820, MDP1, ENSG00000260669, RABGGTA,
AL096870.6, AL096870.8, CIDEB, LTB4R2, NFATC4, KHNYN, CBLN3, PRKD1, ENSG00000287142, G2E3, COCH, HECTD1, SPTSSA, BAZ1A, BAZ1A-AS1, INSM2, NKX2-1, ENSG00000257520, SLC25A21, SLC25A21-AS1, FOXA1, FBXO33, LOC105370460, MIS18BP1, RPL36AL,
MGAT2, DNAAF2, KLHDC2, NEMF, RN7SL3, RN7SL2, AL627171.1, ENSG00000282885, ARF6, SOS2, L2HGDH, DMAC2L, MAP4K5, ATL1, FRMD6, ENSG00000258537, ERO1A, STYX, GNPNAT1, GNPNAT1-DT, DDHD1, DDHD1-DT, CNIH1, CGRRF1, SAMD4A,
GCH1, SOCS4, WDHD1, MAPK1IP1L, FBXO34, FBXO34-AS1, TMEM260, AP5M1, EXOC5, ARMH4, TOMM20L, ENSG00000258658, DACT1, JKAMP, L3HYPDH, CCDC175, DHRS7, PPM1A, SIX1, HIF1A, ENSG00000258777, SGPP1, SYNE2, ESR2, ZBTB25,
ZBTB1, SPTB, ENSG00000288779, FUT8, ENSG00000276116, ATP6V1D, EIF2S1, AL359317.1, CCDC177, SRSF5, PCNX1, AC004825.2, PNMA1, MIR4505, COQ6, FAM161B, ABCD4, VRTN, NPC2, ISCA2, LTBP2, YLPM1, ACYP1, ZC2HC1C, JDP2,
ENSG00000259319, ENSG00000289918, TGFB3, IFT43, AC007686.3, IRF2BPL, AC007375.3, POMT2, GSTZ1, SPTLC2, ADCK1, STON2, GALC, TDP1, CALM1, TTC7B-AS2, ENSG00000287663, TTC7B, RPS6KA5, CCDC88C, CCDC88C-DT, ATXN3, CPSF2, NDUFB1, SYNE3,
SYNE3-AS1, GLRX5, SNHG10, TCL1A, PAPOLA, ENSG00000260806, LINC02299, CCNK, SETD3, CCDC85C, AL160313.1, EML1, YY1, ENSG00000258982, RN7SL523P, MEG3, ENSG00000225746, RTL1, HSP90AA1, ZNF839, RCOR1, TNFAIP2, ENSG00000259717, MARK3, ATP5MJ,
KIF26A, ENSG00000289840, ENSG00000258748, ADSS1, SIVA1, AL583722.2, ZBTB42, ENSG00000279140, CLBA1, CDCA4, JAG2, NUDT14, ENSG00000257622, TEX22, MTA1, MTA1-DT, CRIP1, TEDC1, IGHV4-80, IGHVIII-82, NPAP1, SNORD115-21, UBE3A, GABRA5, KATNBL1,
SLC12A6, NOP10, NUTM1, LPCAT4, GOLGA8A, GOLGA8B, AQR, MEIS2, ENSG00000288808, TSLIG3B, RASGRP1, THBS1, GPR176, GPR176-DT, BMF, ANKRD63, INAFM2, BAHD1, CHST14, RAD51, RAD51-AS1, GCHFR, DNAJC17, ZFYVE19, RHOV,
ENSG00000274798, ENSG00000251161, DLL4, CHAC1, INO80, EXD1, CHP1, OIP5-AS1, OIP5, NUSAP1, ITPKA, TYRO3, ENSG00000259838, MGA, SPTBN5, LOC105370792, EHD4, PLA2G4E-AS1, ZNF106, STARD9, CDAN1, CCNDBP1, AC068724.1, LOC124903478, TUBGCP4,
ZSCAN29, SERF2, CTDSPL2, ENSG00000259595, EIF3J, EIF3J-DT, SPG11, AC051619.7, COXFA4L3, ENSG00000259354, SLC30A4, ENSG00000179362, LOC105370802, DUT, DUT-AS1, SHC4, EID1, DTWD1, FAM227B, SLC27A2, SPPL2A, AP4E1, ENSG00000273674, DMXL2, LYSMD2,
TMOD2, AC026770.1, MAPK6, LEO1, MYO5A, ARPP19, ATOSA, ENSG00000287500, RSL24D1, RAB27A, AC018926.2, CCPG1, PIERCE2, PYGO1, ENSG00000285805, PRTG, NEDD4, RFX7, AC068726.1, TCF12, ENSG00000285253, TCF12-DT, ALDH1A2, ADAM10, ENSG00000286897,
MINDY2, MINDY2-DT, ANXA2, RORA, AC009560.1, VPS13C, ENSG00000259251, TLN2, TPM1, ENSG00000259498, LACTB, RPS27L, USP3, HERC1, DAPK2, SNX1, PPIB, CILP, PARP16, RNU5B-1, IGDCC4, DPP8, SLC24A1, INTS14, RAB11A,
MAP2K1, SNAPC5, MIR4512, SMAD3, ENSG00000259347, C15orf61, IQCH-AS1, MAP2K5, MAP2K5-DT, PIAS1, FEM1B, ENSG00000260657, GLCE, PAQR5, PAQR5-DT, ENSG00000245750, TLE3, LARP6, THSD4, CT62, HEXA, HEXA-AS1, ENSG00000260729, ARIH1, ENSG00000261423,
ADPGK, ADPGK-AS1, NEO1, NPTN, CD276, LOXL1-AS1, STOML1, AC090826.2, CYP1A1, CSK, ULK3, RPP25, PPCDC, PRMT2IP, MAN2C1, ENSG00000260274, SIN3A, AC105137.2, PTPN9, IMP3, SNX33, ENSG00000246877, LOC101929408, UBE2Q2, TMEM266,
PEAK1, HMG20A, LINGO1, LINGO1-AS2, TBC1D2B, SH2D7, CIB2, IREB2, PSMA4, CHRNA5, LOC646938, ADAMTS7, MORF4L1, TMED3, MTHFS, AC015871.7, ZFAND6, CEMIP, MEX3B, RPS17, ENSG00000278013, ENSG00000284803, CPEB1, CPEB1-AS1, WHAMM,
C15orf40, ENSG00000288850, ENSG00000260608, BTBD1, MIR4515, TM6SF1, AC024270.5, UBE2Q2P1, LINC00933, WDR73, SEC11A, ZNF592, PDE8A, KLHL25, DET1, ENSG00000173867, AEN, MFGE8, FANCI, POLGARF, POLG, POLG-DT, ENSG00000279708, LOC105371031, RHCG,
KIF7, MESP2, SEMA4B, IQGAP1, CRTC3, MAN2A2, HDDC3, UNC45A, RCCD1, ENSG00000258384, ENSG00000258665, SLCO3A1, AC106028.2, AC106028.4, RGMA, NOP35P1, AC107976.1, NR2F2, ENSG00000251209, AC024651.2, AC022523.1, LINC02351, IGF1R, ENSG00000259424, SYNM,
ENSG00000259475, MEF2A, SPATA41, CERS3, AC015712.1, GCAWKR, ALDH1A3-AS1, LRRK1, PCSK6, ENSG00000289271, TM2D3, ENSG00000289028, TARS3, RHBDF1, MPG, HBQ1, AXIN1, NME4, RAB40C, METTL26, RHOT2, RHBDL1, Z97653.1, METRN, ANTKMT,
CIAO3, RPUSD1, CHTF18, C1QTNF8, CACNA1H, TSR3, GNPTG, UNKL, PERCC1, CLCN7, MAPK8IP3, MRPS34, EME2, SPSB3, NUBP2, HAGH, FAHD1, NDUFB10, RPS2, ENSG00000255198, ENSG00000255513, SNORA78, TBL3, ENSG00000277602, GFER,
NHERF2, NTHL1, TSC2, TRAF7, SNORD60, SNHG19, ENSG00000281010, MLST8, PGP, ECI1, RNPS1, ENSG00000260778, ABCA3, ABCA17P, CCNF, TBC1D24, ATP6V0C, ENSG00000259784, PRSS33, PRSS41, PRSS21, PRSS30P, LOC101929566, KREMEN2, PAQR4,
ENSG00000289281, TNFRSF12A, CLDN6, LOC124900372, ZNF263, TIGD7, ZNF75A, NAA60, ENSG00000263212, DNASE1, TRAP1, CREBBP, LINC01569, UBALD1, MGRN1, NUDT16L1, ROGDI, RBFOX1, ENSG00000260338, ENSG00000140650, TMEM186, CARHSP1, CARHSP1-DT, USP7, USP7-AS1,
HAPSTR1, EMP2, CLEC16A, SOCS1, LITAF, TXNDC11, ENSG00000262420, ZC3H7A, AC010654.1, GSPT1, AC007601.2, SHISA9, ERCC4, ARL6IP1, ENSG00000260342, TMC7, ENSG00000260430, SYT17, VPS35L, GPRC5B, ACSM1, THUMPD1, REXO5, ERI2, LDAF1,
DNAH3, CRYM, ABCA15P, METTL9, OTOA, PDZD9, EEF2K, POLR3E, HS3ST2, LOC107984851, SCNN1G, UBFD1, EARS2, NDUFAB1, PRKCB, TNRC6A, LINC02175, ZKSCAN2, ZKSCAN2-DT, GSG1L, XPO6, CLN3, ENSG00000261832, SGF29, AC020765.2,
ATXN2L, AC145285.6, KIF22, MAZ, AC009133.4, AC009133.2, ENSG00000280607, PAGR1, ENSG00000281348, CDIPT, CDIPTOSP, AC120114.2, SEZ6L2, ASPHD1, LOC112694756, PPP4C, TBX6, GDPD3, TBC1D10B, ZNF48, ZNF771, DCTPP1, SEPHS2, ZNF747, ENSG00000261459,
ZNF764, ZNF785, AC093249.2, ENSG00000260678, PRR14, FBRS, BCL7C, MIR762, AC135048.2, ORAI3, ENSG00000261487, SETD1A, AC135048.3, HSD3B7, AC135050.3, BCKDK, KAT8, FUS, ZNF843, ARMC5, AC026471.1, RUSF1, RUSF1-DT, AC074050.3, ENSG00000260341,
AC018558.2, VPS35, ORC6, GPT2, NETO2, ENSG00000260281, ABCC12, N4BP1, ENSG00000289119, LOC105371240, CBLN1, SYNAGE, ZNF423, CNEP1R1, TENT4B, BRD7, AC007493.2, NKD1, ENSG00000260057, CHD9, AKTIP, AC007491.1, ENSG00000245694, IRX6, AMFR,
BBS2, MT2A, ENSG00000205361, ENSG00000291095, HERPUD1, CPNE2, ENSG00000260148, POLR2C, KIFC3, USB1, ZNF319, CSNK2A2, TK2, AC010542.4, CMTM3, CMTM4, DYNC1LI2, DYNC1LI2-DT, NAE1, PDP2, RRAD, CES3, CBFB, B3GNT9, TRADD
